Hepatitis C virus Non-structural 5A (HCV NS5A)
Therapeutic Target Database, successful target

Gene: HCV NS5A
Synonyms: HCV NS5A
Class: Hepacivirus polyprotein
Function: Core protein packages viral RNA to form a viral nucleocapsid, and promotes virion budding. Modulates viral translation initiation by interacting with HCV IRES and 40S ribosomal subunit. Also regulates many host cellular functions such as signaling pathways and apoptosis. Prevents the establishment of cellular antiviral state by blocking the interferon-alpha/beta (IFN-alpha/beta) and IFN-gamma signaling pathways and by inducing human STAT1 degradation. Thought to play a role in virus-mediated cell transformation leading to hepatocellular carcinomas. Interacts with, and activates STAT3 leading to cellular transformation. May repress the promoter of p53, and sequester CREB3 and SP110 isoform 3/Sp110b in the cytoplasm. Also represses cell cycle negative regulating factor CDKN1A, thereby interrupting an important check point of normal cell cycle regulation. Targets transcription factors involved in the regulation of inflammatory responses and in the immune response: suppresses NK-kappaB activation, and activates AP-1. Could mediate apoptotic pathways through association with TNF-type receptors TNFRSF1A and LTBR, although its effect on death receptor-induced apoptosis remains controversial. Enhances TRAIL mediated apoptosis, suggesting that it might play a role in immune-mediated liver cell injury. Seric core protein is able to bind C1QR1 at the T-cell surface, resulting in down-regulation of T-lymphocytes proliferation. May transactivate human MYC, Rous sarcoma virus LTR, and SV40 promoters. May suppress the human FOS and HIV-1 LTR activity. Alters lipid metabolism by interacting with hepatocellular proteins involved in lipid accumulation and storage. Core protein induces up-regulation of FAS promoter activity, and thereby probably contributes to the increased triglyceride accumulation in hepatocytes (steatosis) (By similarity).

Drugs by highest clinical status
Approved: Daclatasvir; Glecaprevir; pibrentasvir (inhibitor); Sofosbuvir + velpatasvir + voxilaprevir (inhibitor)
Phase 3: MK-8742 (modulator); ABT-267 (modulator)
Phase 2/3: Ravidasvir
Phase 2: GS-5885 (modulator); PPI-668 (modulator); ACH-3102 (modulator)
Phase 1/2: AZD-2836 (modulator)
Phase 1: BMS-824383 (inhibitor); PPI-461 (modulator); AV4025 (modulator); AZD-7295 (modulator); EDP-239 (modulator); MB-110
Discontinued in Phase 1: ACH-2928 (modulator)
